Gene set: Autosomal dominant Charcot-Marie-Tooth disease type 2 due to DGAT2 mutation ORPHA:487814
Species: Homo sapiens
Database: Enrichr library Orphanet Augmented 2021
Set type: genes associated with a disease
Resource: http://www.orphadata.org/

Genes (101):
- AC008984
- AC018755
- AC079325
- ACAA1 (acetyl-CoA acyltransferase 1)
- ACSL1 (acyl-CoA synthetase long chain family member 1)
- ADGRE3 (adhesion G protein-coupled receptor E3)
- ADGRG3 (adhesion G protein-coupled receptor G3)
- APOBEC3A (apolipoprotein B mRNA editing enzyme catalytic subunit 3A)
- AQP9 (aquaporin 9)
- ARG1 (arginase 1)
- ASGR2 (asialoglycoprotein receptor 2)
- ASPRV1 (aspartic peptidase retroviral like 1)
- BTNL8 (butyrophilin like 8)
- C19orf38 (chromosome 19 open reading frame 38)
- C3orf86P (chromosome 3 open reading frame 86, pseudogene)
- CAMP (cathelicidin antimicrobial peptide)
- CCR3 (C-C motif chemokine receptor 3)
- CD300LB (CD300 molecule like family member b)
- CEACAM3 (CEA cell adhesion molecule 3)
- CEACAM4 (CEA cell adhesion molecule 4)
- CEBPA (CCAAT enhancer binding protein alpha)
- CFD (complement factor D)
- CFP (complement factor properdin)
- CLEC10A (C-type lectin domain containing 10A)
- CLEC4D (C-type lectin domain family 4 member D)
- CMTM2 (CKLF like MARVEL transmembrane domain containing 2)
- CSF2RBP1 (CSF2RB pseudogene 1)
- CSF3R (colony stimulating factor 3 receptor)
- CSTA (cystatin A)
- CXCR1 (C-X-C motif chemokine receptor 1)
- CXCR2 (C-X-C motif chemokine receptor 2)
- CYP4F12 (cytochrome P450 family 4 subfamily F member 12)
- CYP4F3 (cytochrome P450 family 4 subfamily F member 3)
- DGAT2 (diacylglycerol O-acyltransferase 2)
- FCGR3B (Fc gamma receptor IIIb)
- FCN1 (ficolin 1)
- FFAR2 (free fatty acid receptor 2)
- FLT1P1 (FLT1 pseudogene 1)
- FPR1 (formyl peptide receptor 1)
- FPR2 (formyl peptide receptor 2)
- HAL (histidine ammonia-lyase)
- HCAR2 (hydroxycarboxylic acid receptor 2)
- HCAR3 (hydroxycarboxylic acid receptor 3)
- HCG27 (HLA complex group 27)
- HCK (HCK proto-oncogene, Src family tyrosine kinase)
- HK3 (hexokinase 3)
- HP (haptoglobin)
- IL1R2 (interleukin 1 receptor type 2)
- IL1RN (interleukin 1 receptor antagonist)
- IL27 (interleukin 27)
- IL6R (interleukin 6 receptor)
- KRT23 (keratin 23)
- LILRA1 (leukocyte immunoglobulin like receptor A1)
- LILRA2 (leukocyte immunoglobulin like receptor A2)
- LILRA3 (leukocyte immunoglobulin like receptor A3)
- LILRA5 (leukocyte immunoglobulin like receptor A5)
- LILRA6 (leukocyte immunoglobulin like receptor A6)
- LILRB5 (leukocyte immunoglobulin like receptor B5)
- LIPN (lipase family member N)
- LRG1 (leucine rich alpha-2-glycoprotein 1)
- LRRC25 (leucine rich repeat containing 25)
- MARCO (macrophage receptor with collagenous structure)
- MEFV (MEFV innate immunity regulator, pyrin)
- MNDA (myeloid cell nuclear differentiation antigen)
- MSRB1 (methionine sulfoxide reductase B1)
- NADK (NAD kinase)
- NAMPT (nicotinamide phosphoribosyltransferase)
- NCF2 (neutrophil cytosolic factor 2)
- NFAM1 (NFAT activating protein with ITAM motif 1)
- NLRP9P1 (NLR family pyrin domain containing 9 pseudogene 1)
- OR52K3P (olfactory receptor family 52 subfamily K member 3 pseudogene)
- ORM1 (orosomucoid 1)
- OXER1 (oxoeicosanoid receptor 1)
- P2RY13 (purinergic receptor P2Y13)
- PI3 (peptidase inhibitor 3)
- PLIN4 (perilipin 4)
- PLIN5 (perilipin 5)
- PNPLA1 (patatin like domain 1, omega-hydroxyceramide transacylase)
- PRRG4 (proline rich and Gla domain 4)
- PSD4 (pleckstrin and Sec7 domain containing 4)
- PTAFR (platelet activating factor receptor)
- RBP7 (retinol binding protein 7)
- RNF149 (ring finger protein 149)
- RPL7AP64 (ribosomal protein L7a pseudogene 64)
- RXRA (retinoid X receptor alpha)
- S100A12 (S100 calcium binding protein A12)
- S100A8 (S100 calcium binding protein A8)
- S100A9 (S100 calcium binding protein A9)
- SERPINA1 (serpin family A member 1)
- SIGLEC5 (sialic acid binding Ig like lectin 5)
- SIRPB2 (signal regulatory protein beta 2)
- SIRPD (signal regulatory protein delta)
- SLC22A1 (solute carrier family 22 member 1)
- SLC46A2 (solute carrier family 46 member 2)
- STEAP4 (STEAP4 metalloreductase)
- TGM3 (transglutaminase 3)
- TLR8 (toll like receptor 8)
- TREM1 (triggering receptor expressed on myeloid cells 1)
- TSPAN16 (tetraspanin 16)
- TYMP (thymidine phosphorylase)
- VNN1 (vanin 1)
